EFT2
Saccharomyces cerevisiae, YeastEnrichr library PPI Hubs BioGRID 2018

Set type: interaction partners of the named gene

Genes (82):
EEF2KMT, COA3, SMT3, BRE5, UBP3, YMR315W, VID24, SUP35, HGH1, RPN11, IXR1, KTI11, AAT2, DHH1, MLP2, CDC28, VID30, SEC5, EFT1, EIS1, PAT1, LGE1, PHO4, GIS2, GID7,
RAD1, CSE4, HCA4, YLF2, SSB1, SNF1, LSP1, RPF2, BCY1, DPH2, EGH1, GCN5, SAM50, MID1, EFM3, CCT3, CDC19, UBC, DPH1, SBP1, HRD1, AIM22, HYP2, BFR1, DSN1,
SKP1, MCA1, RAD33, ERV29, RAD50, CCT6, DPH5, EMW1, HSP82, DPH6, RPN10, BUL2, HTA2, RPT5, HEM13, RLP7, PRO3, ATG19, LTE1, LAP2, YTA7, PSA1, SSB2, INO1, LSM1,
SRP1, SPO12, RPN1, SDO1, SSA1, KRE6, ARC1
